GO term: holocytochrome-c synthase activity
Species: Canis lupus familiaris
Database: Gene Ontology annotations
Description: Catalysis of the reaction: holocytochrome c = apocytochrome c + heme.
Identifier: GO:0004408
Parent terms: is a carbon-sulfur lyase activity; is a catalytic activity, acting on a protein
Aspect: molecular function
Evidence codes: IBA biological aspect of ancestor; IEA electronic annotation

Genes annotated directly (1):
- HCCS (holocytochrome c synthase): enables, IEA; IBA
